Organism: Homo sapiens
Source: DisGeNET, all sources
Class: Neoplastic Process

Score below 0.1, mostly text-mined (10):
- ASCL2 (achaete-scute family bHLH transcription factor 2)
- CDKN2A (cyclin dependent kinase inhibitor 2A)
- EGF (epidermal growth factor)
- ERV3-1 (endogenous retrovirus group 3 member 1, envelope)
- ITGB1 (integrin subunit beta 1)
- MLH1 (mutL homolog 1)
- MSH2 (mutS homolog 2)
- SMUG1 (single-strand-selective monofunctional uracil-DNA glycosylase 1)
- IMP3 (IMP U3 small nucleolar ribonucleoprotein 3)
- H3P10 (H3 histone pseudogene 10)

Disease: Hydatidiform Mole, Invasive
UMLS: C0008493
